GO term: sno(s)RNA catabolic process
Species: Sus scrofa
Database: Gene Ontology annotations
Description: The chemical reactions and pathways resulting in the breakdown of snoRNA, small nucleolar RNA, any of a class of small RNAs that are associated with the eukaryotic nucleus as components of small nucleolar ribonucleoproteins.
Identifier: GO:0016077
Synonyms: sno(s)RNA breakdown; sno(s)RNA catabolism; sno(s)RNA degradation
Parent terms: is a RNA catabolic process; is a sno(s)RNA metabolic process
Child terms with annotated genes: nuclear polyadenylation-dependent snoRNA catabolic process (1)
Aspect: biological process
Evidence codes: IBA biological aspect of ancestor; IEA electronic annotation

Genes annotated directly (1):
- NUDT16 (nudix hydrolase 16): involved in, IBA; IEA

Further genes annotated to more specific terms (1):
- ZCCHC7 (zinc finger CCHC-type containing 7)
